autosomal recessive spinocerebellar ataxia 14
Xenopus laevis, Alliance of Genome Resources disease annotations

An autosomal recessive cerebellar ataxia that is characterized by delayed psychomotor development, severe early-onset gait ataxia, eye movement abnormalities, cerebellar atrophy on brain imaging, and intellectual disability and that has material basis in homozygous mutation in the SPTBN2 gene on chromosome 11q13.

Identifier: DOID:0080058
Synonyms: autosomal recessive cerebellar ataxia, spectrin-associated, 1; SCAR14; SPARCA1; spinocerebellar ataxia, SPTBN2-related
Parent terms: is a autosomal recessive cerebellar ataxia
Evidence codes: IEA electronic annotation

Associated genes (2):
- sptbn2.L (spectrin, beta, non-erythrocytic 2 L homeolog): implicated via orthology, IEA based on SPTBN2 (Hsa)
- sptbn2.S (spectrin, beta, non-erythrocytic 2 S homeolog): implicated via orthology, IEA based on SPTBN2 (Hsa)
